# tRNA charging

Organism: Saccharomyces cerevisiae
Source: YeastCyc, ConsensusPathDB

Genes (34):
- AIM10 (putative proline--tRNA ligase AIM10)
- ALA1 (alanine--tRNA ligase)
- CDC60 (leucine--tRNA ligase CDC60)
- CRS1 (cysteine--tRNA ligase)
- DED81 (asparagine--tRNA ligase DED81)
- DIA4 (putative serine--tRNA ligase DIA4)
- FRS2 (phenylalanine--tRNA ligase subunit alpha)
- GLN4 (glutamine--tRNA ligase)
- GRS1 (glycine--tRNA ligase)
- GRS2 (putative glycine--tRNA ligase)
- GUS1 (glutamate--tRNA ligase GUS1)
- HTS1 (histidine--tRNA ligase)
- ILS1 (isoleucine--tRNA ligase ILS1)
- ISM1 (isoleucine--tRNA ligase ISM1)
- KRS1 (lysine--tRNA ligase KRS1)
- MES1 (methionine--tRNA ligase MES1)
- MSD1 (aspartate--tRNA ligase MSD1)
- MSE1 (glutamate--tRNA ligase MSE1)
- MSF1 (phenylalanine--tRNA ligase)
- MSK1 (lysine--tRNA ligase MSK1)
- MSM1 (methionine--tRNA ligase MSM1)
- MSR1 (arginine--tRNA ligase MSR1)
- MST1 (threonine--tRNA ligase MST1)
- MSW1 (tryptophan--tRNA ligase MSW1)
- MSY1 (tyrosine--tRNA ligase MSY1)
- NAM2 (leucine--tRNA ligase NAM2)
- SES1 (serine--tRNA ligase SES1)
- SLM5 (asparagine--tRNA ligase SLM5)
- THS1 (threonine--tRNA ligase THS1)
- TYS1 (tyrosine--tRNA ligase TYS1)
- VAS1 (valine--tRNA ligase)
- WRS1 (tryptophan--tRNA ligase WRS1)
- YDR341C (arginine--tRNA ligase)
- YHR020W (proline--tRNA ligase)
